# adherens junction

Organism: Homo sapiens
Source: Harmonizome dataset COMPARTMENTS Curated Protein Localization Evidence Scores
Set type: cellular component
Association: protein-cellular component associations by integrating evidence from manual literature curation
Measurement: association by literature curation

A cell junction at which anchoring proteins (cadherins or integrins) extend through the plasma membrane and are attached to actin filaments. (Gene Ontology, GO_0005912)

Genes (409):
SDCBP, CNN2, RPL13A, TNC, MSN, CDC42, RPLP2, RPLP1, RPLP0, DDR2, CNN3, CNN1, HMGA1, CAT, FBLN7, SNTB2, SNTB1, CORO1B, CORO1C, YWHAZ, SNAP23, CTNNB1, TES, LMO7, ARPC1A,
DIXDC1, ADGRE5, NPM1, AKAP12, EGFR, ARHGEF7, NEXN, ENAH, PDIA3, EHD3, NECTIN2, AFAP1, LASP1, SCARB2, RRAS, NIBAN2, SPRY4, LIMA1, PDLIM1, RAB10, YES1, GIT2, HACD3, P4HB, EFNB2,
MPP7, MAP2K2, MAP2K1, RAC2, RAC1, VCL, FLOT2, FLOT1, FOCAD, RHOB, RHOA, RHOG, CTTN, ENG, FLT1, TLN2, TLN1, RPL31, CAP1, HSP90B1, RAB21, TNS3, TNS1, TNS4, ALCAM,
TPM4, CD151, RPL38, RPL30, FERMT1, KIF23, RPS3A, CAMSAP3, LIMD1, PTK2, PTK7, FBLIM1, MISP, ACTR3, ACTR2, S100A7, BSG, DLC1, LAMTOR3, MRC2, TRIOBP, TSPAN4, TSPAN9, PDCD6IP, HSPA5,
HSPA9, HSPA8, IQGAP1, PTK2B, PDPK1, PPP1CB, PPP1CC, ZYX, ARPC3, ARPC2, ARPC5, LAP3, PACSIN2, PALLD, RPS4X, VASP, PIP5K1C, PIP5K1A, CAPN5, CAPN2, CAPN1, NFASC, PARVB, PARVA, PI4KA,
DPP4, STX16, ADD1, RPS7, RPS5, RPS3, RPS2, RPS9, RPS8, RPL27, RPL23, RPL22, RPL10A, PLEC, MPRIP, AFDN, RPS13, RPS11, RPS10, RPS17, RPS16, RPS15, RPS14, CLTC, AHNAK,
NCSTN, CSRP1, CSRP2, CD99, CD9, DNM2, CFL1, GJA1, NDRG1, PLAUR, RPS19, RPS18, RPL18, RPL19, ILK, PLEKHA7, L1CAM, SLC9A1, FAP, PCBP2, GSN, TEK, GRB7, PAK1, PTPRM,
PTPRK, RDX, VIM, ARF1, ARF6, CD44, CD46, PAK4, PABPC1, GNA12, FHL3, FHL2, ACTC1, LAYN, HSPA1A, HSPA1B, FAT1, SCRIB, FERMT2, RPL7A, NRP1, MCAM, JAK1, RPL7, RPL3,
RPL5, KIFC3, FHL1, SYNE1, SYNE2, ARHGAP24, ARHGAP22, ASAP3, ACTN1, ACTN4, APC, EZR, B2M, PLAU, SYNM, CTNNA3, GDI2, CALR, CTNNA1, FLRT2, FAT2, FLNA, RPL4, RPL6, RPL9,
DOCK7, PPIB, PVR, RPL37A, PPIA, SCARF2, DST, TGFB1I1, CXADR, ITGA11, AHI1, ITGB5, ITGB3, ITGB1, SLC4A2, ZFYVE21, EPHA2, MAPK3, YWHAE, MAPK1, RPL8, ADAM9, KRAS, HSPG2, CD99L2,
CD59, SYNPO2, HNRNPK, CDH13, ARPC5L, YWHAQ, PROCR, RPS29, YWHAB, DAB2, NEDD9, YWHAG, NECTIN1, GIT1, ITGA3, CYFIP1, SVIL, RRAS2, NCKAP1, ITGA2, TGM2, RALA, FES, ITGA4, IGF2R,
JUP, ITGAV, NHS, ITGA6, ITGA5, ATP6V0C, CD81, CASK, ANXA1, PFN1, HYOU1, GNB2, FLNB, FLNC, LPP, ICAM1, NUMB, ITGA8, ITGA1, ANXA5, ANXA6, PGM5, PPP1R12A, PXN, THY1,
TNS2, MMP14, PPFIBP1, ACTB, RND1, PEAK1, PDGFRB, PRUNE1, AJAP1, CSPG4, ADAM10, HSPB1, NHERF2, MPZL1, G3BP1, CDC42EP1, CAV1, TRIP6, GNA13, MARCKS, RND3, EPB41L5, LIMS1, LIMS2, PRKAR2A,
MME, DAG1, ARHGEF2, LPXN, CDH2, RPS18P12, SORBS3, RPL12, EPB41L2, FZD2, FZD1, TWF1, MYH6, ACTN2, MDC1, SHROOM2, COP1, MYH7, SORBS1, KDM4B, AATF, TRPV4, PTPRC, CDH1, TBCD,
PLPP3, SENP1, PPFIA1, PDLIM2, PDLIM7, ZNF185, PNMA1, LIG4, CTNNA2, EBAG9, LUC7L3, TJP1, SDC1, MYO1E, DLG1, LIN7C, REXO2, LMLN, KIF22, AIF1L, HCK, C2CD4B, EVL, TADA1, BCAR1,
NUP214, NRAP, SPTBN4, LCP1, SHROOM3, WNK3, PKP2, MYH9, CTNND1, ITGA7, DSC2, NECTIN3, LIMK1, MTSS1, DSP, SPTAN1, TGM1, SDC4, PARD3, XIRP1, CDH3, NF2, DES, ESAM, ZNF384,
SSX2IP, CIB2, OXTR, AJUBA, SMPX, NEURL2, NOX4, ITGA2B, DLG5
